# larval Leucokinin neuron of the central nervous system

Organism: Drosophila melanogaster
Source: Alliance of Genome Resources curated wild-type expression

A larval neuron that expresses Leucokinin (FBgn0028418) and that is located in the central nervous system (de Haro et al., 2010).

Genes expressed here (1):
- Lk (Leucokinin): (larval stage, in situ reporter) PMID:29043393

Further genes annotated to more specific terms (19):
ITP gsb gsb-n sqz Lkr Dh44 hkb oc hth nub dac unpg nab tll cas abd-A Ubx bero ap

Identifier: FBbt:00110063
Parent terms: is a larval neurosecretory neuron; is a larval peptidergic neuron; is a larval CNS neuron; is a Leucokinin neuron
Child terms with annotated genes: larval ipc-1 neuron (4); larval abdominal ganglion Leucokinin neuron (12); larval subesophageal Leucokinin neuron (2); larval lateral horn Leucokinin neuron (8)
